Disease: developmental and epileptic encephalopathy 88
Species: Xenopus tropicalis
Database: Alliance of Genome Resources disease annotations
Description: A developmental and epileptic encephalopathy that has material basis in homozygous or compound heterozygous mutation in the MDH1 gene on chromosome 2p15.
Identifier: DOID:0112222
Synonyms: DEE88; early infantile epileptic encephalopathy 88; EIEE88
Parent terms: is a early infantile epileptic encephalopathy; is a autosomal recessive disease; is a developmental and epileptic encephalopathy
Evidence codes: IEA electronic annotation

Associated genes (1):
- mdh1 (malate dehydrogenase 1): implicated via orthology, IEA based on MDH1 (Hsa)
